# Experimental Diabetes Mellitus

Organism: Homo sapiens
Source: Rat Genome Database disease ontology annotations
Evidence codes: EXP inferred from experiment; IDA direct assay; IEP expression pattern; IMP mutant phenotype; ISO sequence orthology

Diabetes mellitus induced experimentally by administration of various diabetogenic agents or by PANCREATECTOMY.

Genes annotated directly (600):
- AACS (acetoacetyl-CoA synthetase): ISO PMID:12034369
- AANAT: ISO PMID:18624957
- ABAT: ISO PMID:9846053
- ABCB1: ISO PMID:17074306; ISO PMID:17664251 | disease progression, ISO PMID:26460146 | treatment, ISO PMID:21685928
- ABCB4: ISO PMID:12055592
- ABCC2: ISO PMID:17664251; ISO PMID:19356064; ISO PMID:20487213
- ABCC3: ISO PMID:20487213
- ABCC9: ISO PMID:22257425
- ABCG2: ISO PMID:17915193
- ABCG5: ISO PMID:14618236
- ABCG8: ISO PMID:14618236
- ACAA1: ISO PMID:17632588
- ACADVL: ISO PMID:25260493
- ACE: EXP from CTD PMID:22191573; ISO PMID:18679036
- ACE2: ISO PMID:18679036
- ACHE: ISO PMID:1385785; ISO PMID:19296211; ISO PMID:19303406 | treatment, ISO PMID:19347982
- ACMSD: ISO PMID:19169727 | treatment, ISO PMID:12042425
- ACOT1: EXP from CTD PMID:14563825
- ACOT2 (acyl-CoA thioesterase 2): ISO PMID:17438340
- ACOX1: EXP from CTD PMID:14563825
- ACP5: ISO PMID:19699734
- ACSL1: EXP from CTD PMID:9452481
- ACSL3: ISO PMID:21136146
- ACSL6: ISO PMID:16428347
- ADA: ISO PMID:19166862; ISO PMID:9784839
- ADCYAP1: ISO PMID:9864055
- ADIPOQ (adiponectin, C1Q and collagen domain containing): ISO PMID:16201273; ISO PMID:23174569
- ADIPOR2: ISO PMID:18222103; ISO PMID:19220660
- ADK: ISO PMID:12729803
- ADM: ISO PMID:16955796
- ADORA1: ISO PMID:11593763; ISO PMID:16256246; ISO PMID:19276628 | treatment, ISO PMID:9597368
- ADORA2A: ISO PMID:16256246
- ADRA1A: EXP from CTD PMID:19133277; ISO PMID:17054657
- ADRB1: ISO PMID:21054861
- ADRB3: EXP from CTD PMID:17622774; ISO PMID:21054861
- ADSL: ISO PMID:3360219
- ADSS1: ISO PMID:3360219
- AGER: ISO PMID:16283249; ISO PMID:20801062 | treatment, ISO PMID:21458563; ISO PMID:22476978; ISO PMID:34018385
- AGT: EXP from CTD PMID:15831366
- AGTR2: ISO PMID:12172324
- AIFM1: EXP from CTD PMID:23499715
- AIRE: susceptibility, ISO PMID:18399912
- AKR1B1: ISO PMID:8204669
- AKT1: ISO PMID:18599524; ISO PMID:21330660 | treatment, ISO PMID:29379801
- ALAD: ISO PMID:19043199; ISO PMID:7728901 | susceptibility, IEP PMID:10224671 | treatment, ISO PMID:18668330; ISO PMID:21864646; ISO PMID:24947461
- ALAS1: ISO PMID:6688350
- ALDOB: ISO PMID:2984252
- ANGPT1 (angiopoietin 1): ISO PMID:15047628; ISO PMID:17294737
- ANGPT2: ISO PMID:15047628
- ANGPTL3: ISO PMID:15094378
- ANXA1: ISO PMID:11423489
- ANXA2: ISO PMID:11423489
- AOC1: ISO PMID:1632778
- AOC3: EXP from CTD PMID:14977883; ISO PMID:12606817; ISO PMID:19635478; 1 more
- APOA1: treatment, ISO PMID:17488882
- APOB: ISO PMID:17292734
- APOE: ISO PMID:16947119
- APOM: ISO PMID:16516154
- APRT: ISO PMID:2451510
- AQP1: ISO PMID:19596320
- AQP2: ISO PMID:11380083; ISO PMID:15705184
- AQP4: ISO PMID:22449442
- AR: ISO PMID:16398356; ISO PMID:18543106 | treatment, ISO PMID:31838605
- ARG1: ISO PMID:17967788
- ARG2: ISO PMID:12841630
- ASPA: ISO PMID:16707098
- ASS1 (argininosuccinate synthase 1): ISO PMID:11384198
- ATF3: EXP from CTD PMID:16123366
- ATG7: ISO PMID:24874076 | treatment, ISO PMID:24993523
- ATP2A1: ISO PMID:28483572
- ATP2A2 (ATPase sarcoplasmic/endoplasmic reticulum Ca2+ transporting 2): EXP from CTD PMID:16123366; ISO PMID:20122173; ISO PMID:21300842; 1 more
- ATP2A3: EXP from CTD PMID:16123366; ISO PMID:20122173
- ATP4B (ATPase H+/K+ transporting subunit beta): ISO PMID:20237950
- ATP5F1A: ISO PMID:28526935
- ATP5F1B: ISO PMID:28397049
- ATP5PD (ATP synthase peripheral stalk subunit d): ISO PMID:17465459
- ATP5PF: treatment, ISO PMID:28731155
- AVP: ISO PMID:18420743
- BAD: ISO PMID:17870134; ISO PMID:21330660
- BAX: EXP from CTD PMID:23090186; ISO PMID:18991018 | treatment, ISO PMID:23267840
- BCHE: ISO PMID:11478742; ISO PMID:12379509; ISO PMID:16187484
- BCKDHA (branched chain keto acid dehydrogenase E1 subunit alpha): ISO PMID:9460082
- BCKDHB: ISO PMID:9460082
- BCL2: EXP from CTD PMID:16959961; ISO PMID:15649569; ISO PMID:18991018
- BCL2L1: EXP from CTD PMID:16959961; ISO PMID:17870134
- BDH1: ISO PMID:3548709
- BDKRB1: EXP from CTD PMID:21430409; ISO PMID:12489796; ISO PMID:12522068; 1 more
- BDKRB2 (bradykinin receptor B2): ISO PMID:12489796; ISO PMID:16138314
- BDNF: treatment, ISO PMID:24857910; ISO PMID:30816461
- BECN1 (beclin 1): treatment, ISO PMID:24993523
- BGLAP: ISO PMID:19494718
- BMAL1: ISO PMID:18624957
- BMPR2: ISO PMID:21521772
- BTC: IDA PMID:14988244; IMP PMID:18388935; ISO PMID:19819964
- CACNG4: ISO PMID:27096430
- CAD: ISO PMID:1476792
- CALCA: ISO PMID:17151309; ISO PMID:19152794
- CALD1: ISO PMID:10644879
- CAPN10: ISO PMID:22568896
- CARHSP1: treatment, ISO PMID:19997081
- CASP1: ISO PMID:18398369
- CASP3: EXP from CTD PMID:20654064; ISO PMID:19094082 | treatment, ISO PMID:28843149
- CASP6: ISO PMID:15662549
- CASP8 (caspase 8): ISO PMID:15976052; ISO PMID:17563067; ISO PMID:19540304 | treatment, ISO PMID:28843149
- CASP9: ISO PMID:15976052
- CASQ1: ISO PMID:11976916
- CASR: ISO PMID:22844268
- CAT: EXP from CTD PMID:12123627; ISO PMID:20376213; ISO PMID:25541261
- CAV1: EXP from CTD PMID:18266981; ISO PMID:25086377
- CAV3: EXP from CTD PMID:18266981
- CBR1: ISO PMID:18452227
- CBS: ISO PMID:12198128
- CCK: ISO PMID:15536283
- CCKBR: ISO PMID:15161757
- CCL2: ISO PMID:17876613; ISO PMID:18976114 | treatment, ISO PMID:16891764
- CCL20: EXP from CTD PMID:21340626
- CCN1: ISO PMID:22160564
- CCN2: ISO PMID:19625611; ISO PMID:19820199 | treatment, ISO PMID:34018385
- CCNA2: ISO PMID:20031167
- CCNB1: ISO PMID:20031167
- CCND3: ISO PMID:19276076
- CCNT1: ISO PMID:20828602
- CCR5: ISO PMID:21575160
- CD28 (CD28 molecule): ISO PMID:11160314
- CD36: ISO PMID:16838191 | treatment, ISO PMID:23691525
- CD3E (CD3 epsilon subunit of T-cell receptor complex): ISO PMID:16628253
- CD40LG: ISO PMID:19237211 | treatment, ISO PMID:21831422
- CD68: EXP from CTD PMID:20388520
- CD80: ISO PMID:11160314
- CD86: ISO PMID:8993020
- CDK9: ISO PMID:20828602
- CDKN1A: ISO PMID:24828139
- CEL: ISO PMID:8446851
- CFD: ISO PMID:8372111
- CFTR: severity, ISO PMID:16804061
- CHAT: ISO PMID:26282349
- CHRM2: EXP from CTD PMID:18603373
- CLPS: ISO PMID:19577003
- CLU: ISO PMID:12763621; ISO PMID:23351716
- CMA1: ISO PMID:15337505
- CNR1: ISO PMID:18401837
- COMT: ISO PMID:12010186
- CP: ISO PMID:16947119
- CPS1: ISO PMID:2882780
- CPT1A: EXP from CTD PMID:16123366
- CPT1B: EXP from CTD PMID:14563825
- CRH: ISO PMID:9652969
- CRP (C-reactive protein): ISO PMID:21736771; ISO PMID:21736794
- CRTC2: ISO PMID:23595987
- CS (citrate synthase): ISO PMID:12077722; ISO PMID:21088877
- CSF1: ISO PMID:19219684
- CSF1R: ISO PMID:19219684
- CST1: ISO PMID:20007950
- CTSB: ISO PMID:10393385
- CTSC: ISO PMID:148980
- CTSL (cathepsin L): ISO PMID:14718385
- CX3CL1: EXP from CTD PMID:20388520; ISO PMID:15153757
- CX3CR1: ISO PMID:15153757
- CXCL10: ISO PMID:17372021
- CXCL12: ISO PMID:17878289; ISO PMID:18201529
- CYBA: EXP from CTD PMID:11812764; ISO PMID:20226688; ISO PMID:23905384
- CYBB: EXP from CTD PMID:19478208; ISO PMID:11157681; ISO PMID:15148062
- CYP11A1: ISO PMID:20826654
- CYP11B1: ISO PMID:18582458
- CYP11B2: ISO PMID:18582458
- CYP19A1: ISO PMID:20428845
- CYP1A1: EXP from CTD PMID:22342832; ISO PMID:10711628
- CYP26B1: treatment, ISO PMID:26126619
- CYP27B1: ISO PMID:3295473
- CYP2B6 (cytochrome P450 family 2 subfamily B member 6): ISO from CTD PMID:22342832
- CYP2E1: ISO PMID:12700423; ISO PMID:19406192
- DBH: ISO PMID:16396986
- DCN: ISO PMID:15713786
- DEFB1: ISO PMID:16740310
- DHODH: ISO PMID:1476792; ISO PMID:1723607
- DPP4: ISO PMID:19765579
- DRD1 (dopamine receptor D1): ISO PMID:1386820 | treatment, ISO PMID:20513244
- DRD2: ISO PMID:17174299
- DUSP1: ISO PMID:17063547; ISO PMID:17647144
- ECE1: ISO PMID:23600389
- EDN1: EXP from CTD PMID:12458661; ISO PMID:18351623; ISO PMID:18516100 | treatment, ISO PMID:18351623
- EDNRA: ISO PMID:20690982
- EEF2: treatment, ISO PMID:7513958
- EGFR: ISO PMID:21330660
- ELN: ISO PMID:18279932
- ENO2: ISO PMID:15780189
- ENPP2: ISO PMID:22864860
- ENTPD1: ISO PMID:17119848; ISO PMID:18687327
- EP300: ISO PMID:18351623; ISO PMID:18413674; ISO PMID:18657544 | treatment, ISO PMID:22228707
- EPO: ISO PMID:24673486
- EPOR: ISO PMID:24673486
- ERCC1: treatment, ISO PMID:22228707
- ERCC4 (ERCC excision repair 4, endonuclease catalytic subunit): treatment, ISO PMID:22228707
- ESR1: ISO PMID:15596216; ISO PMID:16734901
- ESRRA: EXP from CTD PMID:23090186
- ETS1: ISO PMID:17622743
- EZH2: ISO PMID:23508046
- F11R: ISO PMID:18506084
- F2: ISO PMID:15990447
- F3: ISO PMID:15990447
- F7: ISO PMID:11474472; ISO PMID:16779662
- FABP2: treatment, ISO PMID:28085064
- FABP3: ISO PMID:7744030
- FABP4: ISO PMID:9059981
- FADS1: ISO PMID:16099631
- FAS: EXP from CTD PMID:16123366; ISO PMID:19820199 | onset, ISO PMID:20004692
- FASLG: ISO PMID:19820199
- FBN1: ISO PMID:16380460
- FGA: ISO PMID:23086277
- FGF2: ISO PMID:10792180; ISO PMID:12663474
- FGF21: EXP from CTD PMID:23499715; ISO PMID:23262585 | treatment, ISO PMID:25359298
- FLT1: ISO PMID:16741021; ISO PMID:16816123
- FN1: ISO PMID:22937115 | treatment, ISO PMID:22228707
- FOXA2: ISO PMID:19433262
- FOXA3: ISO PMID:11018767
- FOXO3: EXP from CTD PMID:23090186; ISO PMID:12683947; ISO PMID:17082237
- FOXP3: ISO PMID:18328191 | treatment, ISO PMID:32341701
- FUCA1: ISO PMID:3924473
- FURIN: disease progression, ISO PMID:16541018
- G6PC1: ISO PMID:16176150 | treatment, ISO PMID:27366200
- G6PD: ISO PMID:16718375; ISO PMID:19374864 | treatment, ISO PMID:25116122
- GABBR1: ISO PMID:2849069
- GAL: ISO PMID:11489087; ISO PMID:7505518 | treatment, ISO PMID:26126619
- GALP: ISO PMID:15256810; ISO PMID:16046316
- GAPDH: treatment, ISO PMID:27655796
- GATA4: ISO PMID:22293779
- GC: ISO PMID:3838933
- GCG: treatment, ISO PMID:18996945
- GCH1: ISO PMID:27295516 | treatment, ISO PMID:18061195; ISO PMID:18596126
- GCK: EXP from CTD PMID:16123366
- GCNT1: ISO PMID:7560067
- GFPT1: ISO PMID:7589852
- GGT1: ISO PMID:18291430
- GH1: ISO PMID:19370419; ISO PMID:2931155
- GHR: ISO PMID:12529387; ISO PMID:7964296
- GHRH: treatment, ISO PMID:22393012
- GHRHR: ISO PMID:18285528
- GHRL: ISO PMID:18657539 | disease progression, ISO PMID:23965296
- GHSR: ISO PMID:23965296
- GIP: ISO PMID:12789546
- GIPR: ISO PMID:12789546
- GJA1: ISO PMID:20130277; ISO PMID:22110070; ISO PMID:22455314 | treatment, ISO PMID:20609064
- GJA5: treatment, ISO PMID:20609064
- GJB2: ISO PMID:22110070
- GJB6: ISO PMID:21567444
- GJD3: ISO PMID:23385797
- GLP1R: ISO PMID:10580413
- GLRX: ISO PMID:17324929
- GLUL: ISO PMID:21770802; ISO PMID:25335981 | treatment, ISO PMID:23284834; ISO PMID:23595285; ISO PMID:26677078
- GMPS (guanosine monophosphate synthase): ISO PMID:3043317
- GNAT1: ISO PMID:15939031
- GNAT3: ISO PMID:18824257
- GNMT (glycine N-methyltransferase): ISO PMID:15347642
- GPAM: EXP from CTD PMID:9452481
- GPD2: EXP from CTD PMID:16123366
- GPX1: EXP from CTD PMID:16123366; ISO PMID:15039483; ISO PMID:18387670; 1 more | treatment, ISO PMID:25744399
- GPX3: ISO PMID:12753302 | treatment, ISO PMID:16651743; ISO PMID:23407453; ISO PMID:32546886
- GRIN1: treatment, ISO PMID:23595285
- GRIN2B (glutamate ionotropic receptor NMDA type subunit 2B): ISO PMID:20056114
- GRK1: ISO PMID:15939031
- GSK3A: treatment, ISO PMID:8526919
- GSR: EXP from CTD PMID:20620209; ISO PMID:20187988 | treatment, ISO PMID:25050809
- GSTA4: ISO PMID:14693714
- GUK1: ISO PMID:17465459
- H6PD (hexose-6-phosphate dehydrogenase/glucose 1-dehydrogenase): ISO PMID:20923496
- HADH: ISO PMID:7050060
- HADHA: ISO PMID:25260493
- HBB: treatment, ISO PMID:33274862
- HCN1: ISO PMID:19815055
- HCN2: ISO PMID:19815055
- HCN3 (hyperpolarization activated cyclic nucleotide gated potassium channel 3): ISO PMID:19815055
- HDAC1: ISO PMID:19553350
- HDAC2: ISO PMID:19553350
- HDAC4: ISO PMID:19553350
- HGF: ISO PMID:16297324
- HIF1A: ISO PMID:15663958
- HK1: EXP from CTD PMID:16123366
- HMBS: ISO PMID:6688350
- HMGB1: ISO PMID:19959191; ISO PMID:23261684
- HMGCL: ISO PMID:5667251
- HMGCR: ISO PMID:15111316
- HMGCS1: ISO PMID:18452227
- HMGCS2: ISO PMID:7902069
- HMOX1: EXP from CTD PMID:16123366; ISO PMID:15734859
- HNF4A (hepatocyte nuclear factor 4 alpha): ISO PMID:18184923; ISO PMID:19179483
- HNRNPA2B1 (heterogeneous nuclear ribonucleoprotein A2/B1): ISO PMID:18337374
- HNRNPK: treatment, ISO PMID:16837467
- HP: ISO PMID:11072799
- HPRT1: ISO PMID:3043317
- HRAS: ISO PMID:18514235
- HSD11B1: EXP from CTD PMID:14697232
- HSP90AA1: ISO PMID:21104931
- HSPD1: ISO PMID:17280490
- HSPG2: ISO PMID:9068943
- HTR2A: ISO PMID:21521772
- IAPP (islet amyloid polypeptide): EXP from CTD PMID:16123366
- ICAM1: EXP from CTD PMID:14871415; ISO PMID:18093596; ISO PMID:18413153 | treatment, ISO PMID:20136425
- ID1: EXP from CTD PMID:16123366
- IDE: ISO PMID:29940507
- IFNAR1: ISO PMID:27999109
- IFNG: EXP from CTD PMID:21340626; ISO PMID:18789669; ISO PMID:20213480
- IGF1: EXP from CTD PMID:24632065; ISO PMID:18676006; ISO PMID:19382144; 3 more
- IGF1R: ISO PMID:18676006; ISO PMID:20555424
- IGF2: ISO PMID:10686593; ISO PMID:17184497; ISO PMID:18676006; 1 more | treatment, IDA PMID:23364485
- IGF2R: ISO PMID:18676006
- IGFBP1: ISO PMID:7536658
- IGFBP2: ISO PMID:7536658
- IGFBP3 (insulin like growth factor binding protein 3): ISO PMID:16180585; ISO PMID:18068478; ISO PMID:7536658 | treatment, ISO PMID:25582342
- IGFBP4: ISO PMID:7536658
- IGFBP5 (insulin like growth factor binding protein 5): ISO PMID:7536658
- IKBKB (inhibitor of nuclear factor kappa B kinase subunit beta): ISO PMID:20362663
- IL10: ISO PMID:18779928; ISO PMID:18787467
- IL17A: ISO PMID:21826658
- IL1A: ISO PMID:20555424
- IL1B: EXP from CTD PMID:12123627; ISO PMID:17669395; ISO PMID:23197974
- IL1RN: IMP PMID:17221214; ISO PMID:19545727; ISO PMID:8037760
- IL2: ISO PMID:20213480
- IL2RA: ISO PMID:18503494
- IL4: treatment, ISO PMID:25191525
- IL4R: ISO PMID:12165974
- IL6: EXP from CTD PMID:22138235; ISO PMID:18976114; ISO PMID:19328014; 2 more | treatment, ISO PMID:28085064
- INS-IGF2: ISO from CTD PMID:2975197
- INSIG1: ISO PMID:16327801
- INSR: EXP from CTD PMID:22138235; ISO PMID:17855644; ISO PMID:18376071; 3 more | disease progression, ISO PMID:1280238 | treatment, IMP PMID:23874448
- IRS1: EXP from CTD PMID:22138235; ISO PMID:22820932 | treatment, ISO PMID:22983684
- IRS2 (insulin receptor substrate 2): EXP from CTD PMID:25808216; ISO PMID:20555424
- ISG15: ISO PMID:20973890
- ITGA3: ISO PMID:20525748
- ITGAM: ISO PMID:10752954
- ITGB1: ISO PMID:20187441
- ITGB3: ISO PMID:12606526
- JAK3: ISO PMID:21575160
- KCNA2 (potassium voltage-gated channel subfamily A member 2): ISO PMID:17982915
- KCNA5: ISO PMID:17982915
- KCNE2: ISO PMID:19267230
- KCNJ11: EXP from CTD PMID:16123366; ISO PMID:23785408
- KCNMA1: ISO PMID:24589593
- KCNMB1: ISO PMID:24589593
- KCNN4: ISO PMID:24589593 | ameliorates, ISO PMID:29167619
- KDM6A: ISO PMID:31266808
- KDR: ISO PMID:16741021; ISO PMID:16816123; ISO PMID:22121831
- KHK: ISO PMID:6088170
- KIF1A: ISO PMID:23776493
- KIF5B: ISO PMID:23776493
- KIT: ISO PMID:17235568
- KLK1: ISO PMID:10604522
- KMT5C: ISO PMID:21357467
- LCN2 (lipocalin 2): ISO PMID:15623795; ISO PMID:23085980
- LCT: ISO PMID:16021836
- LDLR: ISO PMID:18054320
- LEP: EXP from CTD PMID:28242381; ISO PMID:19428774; ISO PMID:19491210 | onset, ISO PMID:20695765
- LEPR: EXP from CTD PMID:15093691
- LGALS3: treatment, ISO PMID:21249158
- LIPC: ISO PMID:1868959; ISO PMID:18758746
- LITAF: ISO PMID:21575160
- LPCAT1: ISO PMID:7608134
- LPIN1: ISO PMID:14718385
- LPL: ISO PMID:18780778 | treatment, ISO PMID:27158912
- LRP2 (LDL receptor related protein 2): ISO PMID:11685557
- LTBP1: ISO PMID:17574405
- MAFA: treatment, ISO PMID:28487936
- MAP2K3: ISO PMID:11473637
- MAP2K6 (mitogen-activated protein kinase kinase 6): ISO PMID:11473637
- MAP3K5: EXP from CTD PMID:18342293
- MAP3K8: ISO PMID:28724746
- MAPK1: ISO PMID:21330660; ISO PMID:22045654
- MAPK3: ISO PMID:21330660
- MAPT: treatment, ISO PMID:28400135
- MAS1: ISO PMID:18679036
- MBP: ISO PMID:23667870
- MDM2 (MDM2 proto-oncogene): ISO PMID:23530877
- MEF2A: ISO PMID:18413674
- MEF2C: ISO PMID:18413674
- MET: ISO PMID:8997394
- MFGE8: EXP from CTD PMID:21505870
- MFN2: ISO PMID:27998959 | treatment, ISO PMID:28483572
- MIF: ISO PMID:15790730
- MMP1 (matrix metallopeptidase 1): ISO PMID:20082587
- MMP2: EXP from CTD PMID:21963884
- MMP9: EXP from CTD PMID:21963884; ISO PMID:17569353; ISO PMID:23423566 | treatment, ISO PMID:23089644
- MPO: EXP from CTD PMID:20388520; ISO PMID:18436980
- MT-CO2: EXP from CTD PMID:14563825
- MT-CYB (mitochondrially encoded cytochrome b): ISO PMID:15126286
- MT-ND1: EXP from CTD PMID:14563825
- MT1A: treatment, ISO PMID:26126619
- MT2A: treatment, ISO PMID:26126619
- MTHFR: ISO PMID:9836532
- MTOR: ISO PMID:28536139
- MTR: ISO PMID:18936199
- MYC: ISO PMID:18030501
- NAMPT: ISO PMID:18410550
- NCF1: EXP from CTD PMID:14871415
- NCF2: ISO PMID:14514646; ISO PMID:18061195
- NDUFS2: ISO PMID:20876714
- NDUFS3: ISO PMID:20876714; ISO PMID:22387129
- NEFH: treatment, ISO PMID:12941778
- NEFM (neurofilament medium chain): treatment, ISO PMID:12941778
- NEUROD1: EXP from CTD PMID:16123366
- NEUROG3: ISO PMID:19819964
- NFE2L2: ISO PMID:22869588; ISO PMID:23331247 | treatment, ISO PMID:24740568
- NFKB2: ISO PMID:18633731
- NFKBIA: ISO PMID:22483164 | treatment, ISO PMID:20188823
- NGF (nerve growth factor): ISO PMID:19149268; ISO PMID:21136036; ISO PMID:26282349 | treatment, ISO PMID:25728260
- NGFR: ISO PMID:21136036; ISO PMID:26282349
- NKX6-1: EXP from CTD PMID:16123366
- NOS1 (nitric oxide synthase 1): ISO PMID:17347455
- NOS2: EXP from CTD PMID:16380483; ISO PMID:21993016
- NOS3: EXP from CTD PMID:11696579; ISO PMID:18287592; ISO PMID:18825362; 1 more | treatment, ISO PMID:21050844; ISO PMID:28976888
- NOX4: ISO PMID:19686728
- NPC1L1: ISO PMID:17292734
- NPPA (natriuretic peptide A): ISO PMID:15789000; ISO PMID:17151304
- NPPB: ISO PMID:17151299
- NPY (neuropeptide Y): ISO PMID:21042571
- NPY1R: ISO PMID:18201831
- NPY2R: ISO PMID:18201831
- NQO1: EXP from CTD PMID:23458895
- NR1H3: ISO PMID:21136146
- NR1H4: ISO PMID:15047603
- NR1I3: treatment, ISO PMID:20636876
- NR3C1: ISO PMID:21744335 | treatment, ISO PMID:26883980
- NRP1: ISO PMID:16816123
- NT5E (5'-nucleotidase ecto): ISO PMID:19723569
- NTRK1: ISO PMID:21136036; ISO PMID:22044876
- NTRK2: treatment, ISO PMID:30816461
- NTRK3: ISO PMID:9541170
- OGG1 (8-oxoguanine DNA glycosylase): ISO PMID:15677345; ISO PMID:18599524; ISO PMID:18676009
- OGT: treatment, ISO PMID:15561949
- OPRK1: ISO PMID:16924480
- OPRM1: ISO PMID:16901587
- OSBP: ISO PMID:18230613
- OTC: ISO PMID:9628242
- OXCT1: ISO PMID:3548709
- PARP1: ISO PMID:18657544
- PAX6: EXP from CTD PMID:16123366
- PC: ISO from CTD PMID:16123366
- PCK1: EXP from CTD PMID:20363216; ISO PMID:17651728
- PCSK1: ISO PMID:11730986; ISO PMID:17698597
- PCSK2: EXP from CTD PMID:16123366; ISO PMID:11730986
- PDE3A: ISO PMID:12793980
- PDE5A: ISO PMID:19542492
- PDGFB: ISO PMID:12606528; ISO PMID:14685146; ISO PMID:21367419; 2 more
- PDGFRB: ISO PMID:10802145
- PDK4: EXP from CTD PMID:14563825
- PDP2: ISO PMID:12765946
- PDX1: EXP from CTD PMID:16123366; IMP PMID:17226789; ISO PMID:14988244; 3 more
- PDYN: ISO PMID:16924480
- PECAM1: ISO PMID:21967314
- PEMT: ISO PMID:17116711
- PFAS: ISO PMID:3043317
- PFKM: EXP from CTD PMID:14563825
- PGF: ISO PMID:17917370
- PHKA1 (phosphorylase kinase regulatory subunit alpha 1): ISO PMID:11692172
- PIK3R1: ISO PMID:18430054
- PKLR: EXP from CTD PMID:20363216; ISO PMID:16900249
- PLCB3: ISO PMID:15362504
- PLCG1: ISO PMID:17612968
- PNMT: ISO PMID:16396986
- POLG: ISO PMID:22229649; ISO PMID:22743328
- POLG2: ISO PMID:22229649
- PON1: IMP PMID:18358245; ISO PMID:18358245
- PPARA: EXP from CTD PMID:12967931
- PPARD: ISO PMID:18573863
- PPARG: EXP from CTD PMID:12967931; ISO PMID:18641696; ISO PMID:18806296
- PPARGC1A: EXP from CTD PMID:14563825; ISO PMID:18270681; ISO PMID:22561641 | treatment, ISO PMID:19520786; ISO PMID:23272147
- PPAT: ISO PMID:2451505
- PRKAA2: treatment, ISO PMID:32535406
- PRKCA: EXP from CTD PMID:12198386
- PRKCB (protein kinase C beta): ISO PMID:17250813
- PRKCD (protein kinase C delta): EXP from CTD PMID:12198386; ISO PMID:11576956
- PRKCE: EXP from CTD PMID:12198386
- PRKCI: ISO PMID:14691046
- PRKG1: ISO PMID:20186099 | treatment, ISO PMID:15939056
- PRKRA: ISO PMID:21897745
- PSMB9 (proteasome 20S subunit beta 9): ISO PMID:20968039
- PTGIS: treatment, ISO PMID:8888351
- PTGS1: ISO PMID:12086957
- PTGS2: EXP from CTD PMID:14514642; ISO PMID:17720896; ISO PMID:18706904; 1 more
- PTPN1: ISO PMID:19029027
- PTPRN: severity, ISO PMID:19513530
- PTPRU: ISO PMID:16539708
- PYGM: ISO PMID:11692172
- QDPR: ISO PMID:2758679
- RAMP2: ISO PMID:14717924
- RASGRF1: ISO PMID:19002579
- RBFOX2: ISO PMID:24151077; ISO PMID:27239029
- REG1A: ISO PMID:8574288 | treatment, ISO PMID:8170952
- REG3A: susceptibility, ISO PMID:21245462
- RELA: EXP from CTD PMID:22138235; ISO PMID:18500427; ISO PMID:18633731
- REN (renin): EXP from CTD PMID:18829990
- RGN: ISO PMID:9062895
- RHOA: ISO PMID:17589825
- RPE65: ISO PMID:21862641
- RYR2 (ryanodine receptor 2): ISO PMID:17027851
- S100A6: EXP from CTD PMID:16123366
- S100B: ISO PMID:14583344; ISO PMID:18708122
- S1PR2: EXP from CTD PMID:22406263
- S1PR4: EXP from CTD PMID:22406263
- S1PR5: EXP from CTD PMID:22406263
- SCAP: ISO PMID:20973890
- SCD: treatment, ISO PMID:32535406
- SCNN1A: ISO PMID:18029369
- SCNN1B: ISO PMID:18029369; ISO PMID:18162719
- SCNN1G: ISO PMID:18029369; ISO PMID:18162719
- SCP2: treatment, ISO PMID:7628371
- SELP (selectin P): treatment, ISO PMID:18095572
- SERPINC1: treatment, ISO PMID:22309505; ISO PMID:24671746
- SERPINE1: EXP from CTD PMID:21757225; ISO PMID:20630999
- SERPINF1: ISO PMID:19237211
- SI: ISO PMID:12940455
- SIRT1: EXP from CTD PMID:23090186 | treatment, ISO PMID:22179968
- SLC1A3: treatment, ISO PMID:23595285
- SLC22A1: ISO PMID:14718608
- SLC22A2 (solute carrier family 22 member 2): ISO PMID:19356064
- SLC28A2: ISO PMID:16014043
- SLC28A3: ISO PMID:16014043
- SLC29A1: ISO PMID:16873415
- SLC2A1: ISO PMID:17935675 | treatment, ISO PMID:8345816
- SLC2A2: EXP from CTD PMID:16123366; ISO PMID:19433262
- SLC2A3: ISO PMID:17935675
- SLC2A4 (solute carrier family 2 member 4): EXP from CTD PMID:11947963; ISO PMID:19252289
- SLC37A4: ISO PMID:10567346
- SLC38A2: ISO PMID:11798158
- SLC8A1: ISO PMID:10944172
- SLC9A1: EXP from CTD PMID:20003708
- SLC9A3 (solute carrier family 9 member A3): EXP from CTD PMID:20003708; ISO PMID:16244498
- SMAD1: severity, ISO PMID:16482100
- SMARCA4: treatment, ISO PMID:23853776
- SMPD1: ISO PMID:14983401
- SNAP25: EXP from CTD PMID:16123366
- SOAT2 (sterol O-acyltransferase 2): ISO PMID:15242859
- SOCS3: ISO PMID:18356406 | susceptibility, ISO PMID:17562326
- SOD1: EXP from CTD PMID:23090186; ISO PMID:20924670; ISO PMID:25541261
- SOD2: EXP from CTD PMID:15855331; ISO PMID:19891634
- SORD: ISO PMID:15064821
- SOX2: ISO PMID:23828673
- SPP1: ISO PMID:16528250
- SREBF1: EXP from CTD PMID:10900012; ISO PMID:19048273 | treatment, ISO PMID:32535406
- SSTR1: ISO PMID:7956902
- SSTR2: ISO PMID:7956902
- SSTR3: ISO PMID:7956902
- SSTR5: ISO PMID:7956902
- STAR: ISO PMID:20826654
- STAT1: ISO PMID:14678947
- STAT3: ISO PMID:18230613; ISO PMID:22660795
- STAT4: ISO PMID:10553062
- STAT5B: ISO PMID:17003334
- STRA6: ISO PMID:28734946
- STS: EXP from CTD PMID:24497646
- TERT: ISO PMID:20031167
- TF: ISO PMID:17081048
- TGFB1: EXP from CTD PMID:17177138; ISO PMID:15855808
- TGFB2: ISO PMID:17574405
- TH: ISO PMID:17151307
- THBS1: ISO PMID:17640965
- TIMM44: ISO PMID:23255365
- TIMP1: EXP from CTD PMID:21963884; IMP PMID:17192464; ISO PMID:17569353
- TIMP2 (TIMP metallopeptidase inhibitor 2): EXP from CTD PMID:21963884
- TIMP3: ISO PMID:8840279
- TJP1: ISO PMID:16567508
- TLR2: ISO PMID:16740310; ISO PMID:17707128; ISO PMID:24878329
- TLR4: ISO PMID:16740310; ISO PMID:24878329
- TNC (tenascin C): ISO PMID:17999372
- TNF: EXP from CTD PMID:12123627; ISO PMID:20555424; ISO PMID:21481476 | treatment, ISO PMID:19220660; ISO PMID:24374093
- TNFRSF1A: EXP from CTD PMID:12193562; ISO PMID:21481476
- TNFRSF1B: IMP PMID:21481476
- TNFSF10: IMP PMID:19572802; ISO PMID:12577054; ISO PMID:18649770
- TOMM40: ISO PMID:23255365
- TOMM70: ISO PMID:23255365
- TP53 (tumor protein p53): EXP from CTD PMID:23792339; ISO from CTD PMID:21078376; ISO PMID:24828139
- TP63: ISO PMID:20041964
- TPI1: ISO PMID:17465459
- TREX2: ISO PMID:20973890
- TRPC1: ISO PMID:18184923
- TSC2 (TSC complex subunit 2): ISO PMID:18599524
- TWNK: ISO PMID:22229649; ISO PMID:22743328
- TXN: ISO PMID:20571744
- TXN2: ISO PMID:15039483; ISO PMID:20571744
- TXNIP: ISO PMID:17675577
- TXNRD1: ISO PMID:20571744
- TXNRD2: ISO PMID:20571744
- UCHL5: ISO PMID:23500140
- UCK2 (uridine-cytidine kinase 2): ISO PMID:221781
- UCP2 (uncoupling protein 2): EXP from CTD PMID:14563825; ISO PMID:19227473
- UCP3: ISO PMID:10868941 | susceptibility, IMP PMID:12079841
- UGT2B17: ISO PMID:20487213
- UMOD: ISO PMID:10925066
- UMPS: ISO PMID:1476792; ISO PMID:3907307
- UPRT: ISO PMID:1476792
- UTS2R: ISO PMID:16267137
- VCAM1: ISO PMID:18093596; ISO PMID:18983856
- VDAC1: ISO PMID:19634143
- VEGFA (vascular endothelial growth factor A): EXP from CTD PMID:22191573; ISO PMID:16741021; ISO PMID:16816123; 1 more
- VEGFB: ISO PMID:16816123
- VIP: ISO PMID:21129425
- VIPR1: ISO PMID:21129425
- VLDLR: ISO PMID:15878964
- VWF: ISO PMID:17546272
- WDR35: ISO PMID:20224876
- XDH: ISO PMID:14532905
- YWHAH: EXP from CTD PMID:18342293

Shown not to apply (2):
- ADIPOR2 : no association, ISO PMID:17884446
- NOS2 : no association, ISO PMID:9349594

Identifier: DOID:9005643
Synonyms: Alloxan Diabetes; Experimental Diabetes Mellitus; Streptozocin Diabete; streptozocin diabetes; streptozotocin diabetes
Parent terms: is a Animal Disease Models; is a diabetes mellitus
